cumulus of tertiary follicle
Mus musculus, Alliance of Genome Resources curated wild-type expression

Identifier: EMAPA:30773
Parent terms: part of follicle cell of tertiary follicle
Aspect: anatomical structure

Genes expressed here (2):
- Aspm (abnormal spindle microtubule assembly): (TS28, RNA in situ) PMID:12351193
- Cpt1b (carnitine palmitoyltransferase 1b, muscle): (TS28, RT-PCR) PMID:20686180
